Gene set: Regulation of Cell Cycle Process (GO:0010564)
Species: Homo sapiens
Database: Enrichr library GO Biological Process 2026
Set type: genes annotated to a Gene Ontology biological process
Resource: http://www.geneontology.org/

Genes (158):
PLK1, TXLNG, ZW10, DTL, DDB1, CDK17, PRC1, CCP110, DPF2, ATF5, CTNNB1, KIF11, DBF4B, TIPIN, NUDT16, CALM3, FBXO5, FBXO43, CDCA2, MARK4, ANKK1, KLHL21, NEK2, ZFYVE26, CDK11A,
CDC42, SMARCD3, PIN1, CUL4A, RRP8, ECT2, RCC1, CUL1, KIF13A, FBXW2, SND1, PRMT5, E4F1, CDK15, INSM2, CETN2, CDK5, KIF20B, MAP9, MKI67, SPAG5, PHF10, CUL9, BORA, USP19,
SMARCA4, YTHDF2, SMARCA2, CCNL2, KIF2C, RACGAP1, UVRAG, SFRP1, BTRC, SMARCD2, BIRC6, RAB11FIP3, MYO19, PKMYT1, AURKA, BECN1, SH3GLB1, OBSL1, RPRD1B, FSD1, ZNF207, KNTC1, PUM1, AICDA, BCL2L1,
CDK16, DAPK3, CUL7, NUGGC, ACTB, CDKN2B, BRD7, RAB11FIP4, RBX1, GIT1, ENTR1, BBS4, PIK3R4, BCL7C, KIF2B, LEF1, SMARCD1, CDK11B, PBRM1, SIX3, BCL7B, MYC, PIK3C3, BCL7A, MYBBP1A,
AURKC, KLHL13, CALM1, KIF20A, DPF3, CHEK1, CCNF, BUB1, SOX9, CUL4B, SMARCC1, PRMT6, CEP85, ARID2, CCDC66, ZWILCH, WDR62, PPP2R2A, CALM2, ARID1A, DCUN1D3, APC, INSM1, SETD2, GPER1,
KNSTRN, AHCTF1, SKP1, ACTL6A, AMBRA1, SMARCC2, DPF1, CDK14, CAV2, AURKB, SMARCB1, ACTL6B, HMGA2, CCNL1, KLHL9, PLK3, CCDC8, ARID1B, DBF4, SMARCE1, RPL23, USP44, CEP250, USP51, CDC25C,
CDK18, ATXN10, BIN1, RAB11A, L3MBTL1, PPP2R2D, PUM2, PDXP
